nemaline myopathy 5A
Homo sapiens, Alliance of Genome Resources disease annotations

A nemaline myopathy that has material basis in autosomal recessive inheritance of a homozygous mutation in the TNNT1 gene on chromosome 19q13, with infantile onset.

Identifier: DOID:0110936
Synonyms: Amish nemaline myopathy; ANM; NEM5; nemaline myopathy 5, Amish type; nemaline myopathy, Amish type; nemaline myopathy, caused by mutation in the troponin t1 gene
Parent terms: is a autosomal recessive disease; is a nemaline myopathy 5
Evidence codes: IAGP association of genotype and phenotype; IEA electronic annotation

Associated genes (1):
- TNNT1 (troponin T1, slow skeletal type): implicated, IAGP PMID:10952871; IAGP | implicated via orthology, IEA based on Tnnt1 (Mmu)
